Disease: stuttering
Species: Xenopus tropicalis
Database: Alliance of Genome Resources disease annotations
Description: An articulation disorder characterized by involuntary sound repetition and disruption or blocking of speech.
Identifier: DOID:0060243
Synonyms: acquired stuttering; adult stuttering; childhood stuttering; developmental stuttering; familial persistent stuttering; stammering
Parent terms: is a articulation disorder
Evidence codes: IEA electronic annotation

Associated genes (1):
- ap4e1 (adaptor related protein complex 4 subunit epsilon 1): implicated via orthology, IEA based on AP4E1 (Hsa)
